# cysteine synthase activity (GO:0004124)

Organism: Caenorhabditis elegans
Source: WormEnrichr library GO Molecular Function AutoRIF
Set type: genes linked to the term through PubMed papers that mention both

Genes (9):
- cbs-2 (Putative cystathionine beta-synthase cbs-2)
- cth-2 (Putative cystathionine gamma-lyase 2)
- cysl-1 (Cysteine synthase 1)
- cysl-2 (Bifunctional L-3-cyanoalanine synthase/cysteine synthase)
- cysl-3 (Cysteine synthase 3)
- cysl-4 (Cysteine synthase)
- egl-9 (Hypoxia-inducible factor prolyl hydroxylase)
- hif-1 (Hypoxia-inducible factor 1;PAS domain-containing protein)
- pcs-1 (Glutathione gamma-glutamylcysteinyltransferase)
